Cell type: Intestinal stem cell, Prostate
Species: Mus musculus
Database: CellMarker 2.0
Cell Ontology: CL:0000034
Papers: LOSS OF THE TUMOR SUPPRESSOR, TP53, ENHANCES THE ANDROGEN RECEPTOR MEDIATED ONCOGENIC TRANSFORMATION AND TUMOR DEVELOPMENT IN THE MOUSE PROSTATE. Oncogene 2019 (PMID 31358900)
Tissue: Prostate
Condition: normal

Marker genes (1):
- CK8: experiment (PMID 31358900)
